Organism: Homo sapiens
Source: ChEA3, GTEx co-expression library
Content: the 300 genes whose expression follows the factor's most closely across GTEx samples

Co-expressed genes (300):
LDLRAD1, CDHR4, SNTN, DCDC2B, TMEM212, CROCC2, SAXO2, C11orf16, TUBA4B, GRIN3B, CFAP157, WDR38, PRR29, DLEC1, ECT2L, CIBAR2, LINC02345, SRGAP3-AS2, DNAH12, VWA3A, MAPK15, CDHR3, LINC01267, DNAJB13, LRRC74B,
KCNRG, RP1, CFAP73, OVGP1, FOXJ1, C22orf15, DTHD1, CCDC78, RSPH4A, CIMIP1, ANKRD66, CAPS, CIMAP1B, ANKUB1, DNAH3, CFAP144, DNAH9, DNAH10, CFAP65, TMEM190, DRC3, SCGB1D4, CFAP70, CIMAP3, CAPSL,
FAM216B, CFAP100, DYNLT4, STMND1, CATIP, CFAP47, TSPAN19, LRRC43, DNAH5, ODAD1, SCGB1A1, DRC12, NHLRC4, LINC02265, CFAP52, KIF26B-AS1, DNAH2, CCDC170, CNGA4, EFCAB12, KIAA2012, HOATZ, TEKT1, CLXN, C10orf95,
C7orf57, LINC02166, DNAH6, CFAP74, DNAAF1, STOML3, CIMIP5, CFAP54, DYDC2, C6orf118, LINC01392, WDR86-AS1, MROH9, SPAG8, RSPH1, CFAP161, DNAI1, ADGB, ZNF474, SCGB3A1, ALDH3B1, CYP2F1, TPPP3, PLEKHG7, WDR49,
C1orf87, TMEM231, CFAP43, LINC01708, CFAP45, LRRC46, CFAP126, C21orf58, CCDC81, HYDIN, RABL2B, SEC14L3, ZBBX, DNAH1, MS4A8, CCDC40, SPEF2, IL5RA, EFHC1, UBXN10, LRRC23, TYMP, UBXN11, KATNIP, RAB36,
DZIP1L, RFX3, TOGARAM2, DNAI2, TTLL9, GUCY2F, CCDC190, FAM227A, CCDC13, NSUN7, RABL2A, NEK5, CD164L2, AGBL2, DCDC1, DNAH7, CFAP251, DRC1, CHST9, ODAD3, PPOX, ENKUR, KCNE1, AK7, ACBD3-AS1,
IMPG2, ARMH1, MAP3K19, TBX4, C11orf97, TTC34, DYNLT5, HCG14, SPAG17, EFHC2, KLHL6, HLA-E, NME9, CFAP90, CFAP44, PGS1, SLC11A1, SLC22A4, LINC00937, CASS4, SCO2, DNAI4, SLC16A5, VNN3P, BPIFB1,
UNC13D, SLFN13, IL18R1, TEKT2, PRR29-AS1, ALOX5, CCDC146, GALNS, WRAP53, ITGAX, CFAP119, RPL13AP17, CARD16, NUMB, RSPH9, TLR2, GRAMD1A, SH2D3C, MAK, PAG1, FOLR1, DENND3, OSCAR, AGTRAP, TAGLN2,
CCDC33, OR7E47P, PELATON, RNF166, UNC93B1, LITAF, TMEM234, CFAP95, ARAP1, A2M, TTLL10-AS1, MCTP2, B9D2, CFAP57, RPS6KA1, CFAP141, CSF2RA, CFAP77, CFLAR-AS1, NCF4, SPI1, HLA-J, USF1, OGFR, CD55,
SLC9A8, PSENEN, FGR, DDX60L, ANKFN1, STX3, MXD3, HLA-C, ANKDD1B, RARA-AS1, ABCA13, CFAP96, C1orf162, ARRB2, TYROBP, GMFG, CLEC7A, CMTM7, SAP25, STX11, ST8SIA4, RASGRP4, MEFV, CD300LF, LILRA6,
CATIP-AS1, TBXAS1, ZNF467, RARA, LILRB3, CASP1, PIK3R5, RIN3, QTGAL, IFITM2, IL18RAP, CFAP58, DNAAF11, ST20, SYTL3, GPSM3, MYO1F, RIPOR2, DNAH11, C3orf86P, LPAR2, HCG27, NCF2, SELPLG, ZNF440,
FGD3, GMIP, SHKBP1, DOK3, STXBP2, SIRPB2, AGER, DYSF, TREM1, MLKL, ARHGAP9, RAB43, RNF149, VAV1, PSTPIP1, REM2, FCER1G, CDC20B, APOBR, RHOG, FPR1, ADGRG3, HCK, BIN2, NFE2

Transcription factor: CCDC17 (coiled-coil domain containing 17)
